Organism: Gallus gallus
Source: Gene Ontology annotations
Aspect: molecular function
Evidence codes: IEA electronic annotation

Genes annotated directly (3):
- BLM (Bloom syndrome RecQ like helicase): enables, IEA
- POT1 (protection of telomeres 1): enables, IEA
- WRN (Werner syndrome RecQ like helicase): enables, IEA

GO term: 8-hydroxy-2'-deoxyguanosine DNA binding
Binding to 8-hydroxy-2'-deoxyguanosine an oxidized purine residue found in damaged DNA.
Identifier: GO:1905773
Parent terms: is a oxidized purine DNA binding
